# Tumor cells, Gastrocnemius muscle

Organism: Mus musculus
Source: singleCellBase
Tissue: Gastrocnemius muscle

Markers, PMID 31462499 (3):
Gal, Top2a, Ube2c

Markers, PMID 31462499 (3):
Meg3, Mt2, Bgn

Markers, PMID 31462499 (2):
- Tslp (thymic stromal lymphopoietin)
- Grp (gastrin releasing peptide)

Subtypes: Tumor cells1; Tumor cells2; Tumor cells3
Papers: Neutrophils promote tumor resistance to radiation therapy
